Disease: thrombocytopenia
Species: Mus musculus
Database: Alliance of Genome Resources disease annotations
Description: A blood platelet disease that is characterized by low a platelet count in the blood.
Identifier: DOID:1588
Synonyms: thrombocytopenias; thrombopenia; thrombopenias
Parent terms: is a blood platelet disease
Child terms with annotated genes: MYH-9 related disease (4); congenital disorder of glycosylation Ix (1); congenital amegakaryocytic thrombocytopenia (2); platelet-type bleeding disorder 17 (1); platelet-type bleeding disorder 15 (1); IVIC syndrome (1); Jacobsen Syndrome (2); X-linked thrombocytopenia with beta-thalassemia (1); acquired thrombocytopenia (14); thrombocytopenia-absent radius syndrome (1); thrombocytopenia due to platelet alloimmunization (4); Thrombotic Microangiopathies (47); Isolated Macrothrombocytopenia (9)
Evidence codes: IEA electronic annotation; TAS traceable author statement

Associated genes (63):
- Actb (actin, beta): implicated via orthology, IEA based on ACTB (Hsa)
- Adamts13 (ADAM metallopeptidase with thrombospondin type 1 motif 13): implicated via orthology, IEA based on Adamts13 (Rno); IEA based on ADAMTS13 (Hsa)
- Ankrd26 (ankyrin repeat domain 26): implicated via orthology, IEA based on ANKRD26 (Hsa)
- Brip1 (BRCA1 interacting protein C-terminal helicase 1): implicated via orthology, IEA based on BRIP1 (Hsa)
- C3 (complement component 3): implicated via orthology, IEA based on C3 (Rno)
- Ccl12 (C-C motif chemokine ligand 12): implicated via orthology, IEA based on CCL2 (Hsa)
- Ccl2 (C-C motif chemokine ligand 2): implicated via orthology, IEA based on CCL2 (Hsa)
- Cfh (complement component factor h): implicated via orthology, IEA based on CFH (Hsa)
- Cfhr4 (complement factor H-related 4): implicated via orthology, IEA based on CFH (Hsa)
- Cfi (complement component factor i): implicated via orthology, IEA based on CFI (Hsa)
- Cpb2 (carboxypeptidase B2): implicated via orthology, IEA based on CPB2 (Hsa)
- Cycs (cytochrome c, somatic): implicated via orthology, IEA based on CYC1 (Sce), CYCS (Hsa)
- Cyct (cytochrome c, testis): implicated via orthology, IEA based on CYC1 (Sce)
- Dbr1 (debranching RNA lariats 1): implicated via orthology, IEA based on DBR1 (Hsa)
- Etv6 (ets variant 6): implicated via orthology, IEA based on ETV6 (Hsa)
- F3 (coagulation factor III, tissue factor): implicated via orthology, IEA based on F3 (Hsa)
- F7 (coagulation factor VII): implicated via orthology, IEA based on F7 (Hsa)
- Fcgr2b (Fc receptor, IgG, low affinity IIb): implicated via orthology, IEA based on FCGR2A (Hsa)
- Fcgr3 (Fc receptor, IgG, low affinity III): implicated via orthology, IEA based on FCGR2A (Hsa)
- Fga (fibrinogen alpha chain): implicated via orthology, IEA based on Fga (Rno)
- Fgg (fibrinogen gamma chain): marker via orthology, IEA based on FGG (Hsa)
- Fli1 (Fli1 proto-oncogene, ETS transcription factor): implicated via orthology, IEA based on FLI1 (Hsa)
- Fyb1 (FYN binding protein 1): implicated via orthology, IEA based on FYB1 (Hsa)
- Gale (galactose-4-epimerase, UDP): implicated via orthology, IEA based on GAL10 (Sce), GALE (Hsa)
- Gata1 (GATA binding protein 1): implicated, TAS PMID:14656885 | implicated via orthology, IEA based on GATA1 (Hsa)
- Gne (glucosamine (UDP-N-acetyl)-2-epimerase/N-acetylmannosamine kinase): implicated via orthology, IEA based on GNE (Hsa)
- Gp6 (glycoprotein 6 platelet): marker via orthology, IEA based on GP6 (Hsa)
- Ifnl2 (interferon lambda 2): implicated via orthology, IEA based on IFNL3 (Hsa)
- Ifnl3 (interferon lambda 3): implicated via orthology, IEA based on IFNL3 (Hsa)
- Ikzf5 (IKAROS family zinc finger 5): implicated via orthology, IEA based on IKZF5 (Hsa)
- Il10 (interleukin 10): marker via orthology, IEA based on IL10 (Hsa) | implicated via orthology, IEA based on IL10 (Hsa)
- Il1b (interleukin 1 beta): implicated via orthology, IEA based on IL1B (Hsa)
- Il6 (interleukin 6): marker via orthology, IEA based on IL6 (Hsa)
- Itga2 (integrin alpha 2): implicated via orthology, IEA based on ITGA2 (Hsa)
- Itga2b (integrin alpha 2b): implicated via orthology, IEA based on ITGA2B (Hsa)
- Itgb3 (integrin beta 3): implicated via orthology, IEA based on ITGB3 (Hsa)
- Itpa (inosine triphosphatase (nucleoside triphosphate pyrophosphatase)): implicated via orthology, IEA based on ITPA (Hsa)
- Kdsr (3-ketodihydrosphingosine reductase): implicated via orthology, IEA based on kdsr (Dre)
- Mastl (microtubule associated serine/threonine kinase-like): implicated via orthology, IEA based on MASTL (Hsa)
- Mbl2 (mannose-binding lectin (protein C) 2): implicated via orthology, IEA based on MBL2 (Hsa)
- Mpl (Mpl proto-oncogene, thrombopoietin receptor): implicated via orthology, IEA based on MPL (Hsa) | marker via orthology, IEA based on Mpl (Rno)
- Mthfr (methylenetetrahydrofolate reductase): implicated via orthology, IEA based on MTHFR (Hsa)
- Myh9 (myosin, heavy polypeptide 9, non-muscle): implicated via orthology, IEA based on MYH9 (Hsa)
- Nos2 (nitric oxide synthase 2, inducible): marker via orthology, IEA based on Nos2 (Rno)
- Nos3 (nitric oxide synthase 3, endothelial cell): marker via orthology, IEA based on Nos3 (Rno)
- Ptprj (protein tyrosine phosphatase receptor type J): implicated via orthology, IEA based on PTPRJ (Hsa), ptprja (Dre)
- Rap1b (RAS related protein 1b): implicated via orthology, IEA based on RAP1B (Hsa)
- Src (src proto-oncogene, non-receptor tyrosine kinase): implicated via orthology, IEA based on SRC (Hsa)
- Tbxa2r (thromboxane A2 receptor): implicated via orthology, IEA based on Tbxa2r (Rno)
- Thpo (thrombopoietin): implicated via orthology, IEA based on THPO (Hsa), thpo (Dre)
- Tnf (tumor necrosis factor): implicated via orthology, IEA based on TNF (Hsa) | marker via orthology, IEA based on TNF (Hsa)
- Tuba1a (tubulin, alpha 1A): implicated via orthology, IEA based on TUB1 (Sce), TUB3 (Sce)
- Tuba1b (tubulin, alpha 1B): implicated via orthology, IEA based on TUB1 (Sce), TUB3 (Sce)
- Tuba1c (tubulin, alpha 1C): implicated via orthology, IEA based on TUB1 (Sce), TUB3 (Sce)
- Tuba3a (tubulin, alpha 3A): implicated via orthology, IEA based on TUB1 (Sce), TUB3 (Sce)
- Tuba3b (tubulin, alpha 3B): implicated via orthology, IEA based on TUB1 (Sce), TUB3 (Sce)
- Tuba4a (tubulin, alpha 4A): implicated via orthology, IEA based on TUB1 (Sce), TUB3 (Sce)
- Tuba8 (tubulin, alpha 8): implicated via orthology, IEA based on TUB1 (Sce)
- Tubal3 (tubulin, alpha-like 3): implicated via orthology, IEA based on TUB1 (Sce), TUB3 (Sce)
- Vwf (Von Willebrand factor): marker via orthology, IEA based on VWF (Hsa)
- Was (Wiskott-Aldrich syndrome): implicated via orthology, IEA based on WAS (Hsa)
- Zrsr2 (zinc finger (CCCH type), RNA binding motif and serine/arginine rich 2): implicated via orthology, IEA based on ZRSR2 (Hsa)
- Zrsr2-ps1 (zinc finger (CCCH type), RNA binding motif and serine/arginine rich 2, pseudogene 1): implicated via orthology, IEA based on ZRSR2 (Hsa)

Further genes annotated to more specific terms (61):
Abcc2 Actn1 Alb C1galt1c1 Cd36 Cd40 Cd40lg Cd46 Cd86 Cfb Cfhr1 Cfhr2 Dnmt3a Dnmt3b Dpyd F2 Fas Fcgr4 Fez1 Fez2 Gfi1b Gp1ba Gstm1 Gstm2 Gstm3
Gstm6 H2-Ab1 H2-Eb1 H2-Eb2 Hp Il18 Il1a Il1rl1 Il1rn Il2 Il4 Mir130a Mir409 Myh10 Myh11 Myh14 Pecam1 Pf4 Pla2g7 Plat Proc Ptpn22 Rbm8a Sall4 Stt3b
Tfpi Tgfb1 Thbd Tubb1 Tubb2a Tubb2b Tubb3 Tubb4a Tubb4b Tubb5 Tubb6
